# cell body rind of adult antennal lobe

Organism: Drosophila melanogaster
Source: Alliance of Genome Resources curated wild-type expression

Region of the adult brain cell body rind that overlies the antennal lobe.

Genes expressed here (3):
- PICK1 (Protein interacting with C kinase 1): (adult stage, immunohistochemistry) PMID:19757495
- Task6 (TWIK-related acid-sensitive K[+] channel 6): (adult stage, RNA in situ) PMID:17074048
- Task7 (TWIK-related acid-sensitive K[+] channel 7): (adult stage, RNA in situ) PMID:17074048

Identifier: FBbt:00100211
Synonyms: cortex of antennal lobe; rAL
Parent terms: is a cell body rind region; part of cell body rind of adult deutocerebrum; part of adult supraesophageal zone
